microRNA set: negative regulation of retinoic acid biosynthetic process (GO:1900053)
Species: Homo sapiens
Database: miEAA, GO Annotations indirect mature

microRNAs (28):
- hsa-miR-1912-3p
- hsa-miR-3135b
- hsa-miR-143-5p
- hsa-miR-4495
- hsa-miR-106b-5p
- hsa-miR-1295b-5p
- hsa-miR-6515-3p
- hsa-miR-155-5p
- hsa-miR-5693
- hsa-miR-6499-3p
- hsa-miR-122-5p
- hsa-miR-1236-3p
- hsa-miR-5704
- hsa-miR-504-3p
- hsa-miR-4430
- hsa-miR-3130-5p
- hsa-miR-5591-3p
- hsa-miR-15a-3p
- hsa-miR-1260b
- hsa-miR-4482-5p
- hsa-miR-98-5p
- hsa-miR-5698
- hsa-miR-3652
- hsa-miR-1295b-3p
- hsa-miR-891a-3p
- hsa-miR-564
- hsa-miR-361-3p
- hsa-miR-4717-5p
